Organism: Homo sapiens
Source: miEAA, GO Annotations indirect mature

microRNAs (17):
hsa-miR-4433a-5p, hsa-miR-330-3p, hsa-miR-4693-3p, hsa-miR-1298-5p, hsa-miR-574-5p, hsa-miR-6871-3p, hsa-miR-3620-3p, hsa-miR-10a-5p, hsa-miR-4311, hsa-miR-130b-5p, hsa-miR-339-5p, hsa-miR-6748-3p, hsa-miR-4433b-5p, hsa-miR-6818-5p, hsa-miR-6835-3p, hsa-miR-10b-5p, hsa-miR-6867-5p

microRNA set: spine apparatus assembly (GO:1905355)
